# determination of bilateral symmetry

Organism: Arabidopsis thaliana
Source: Gene Ontology annotations
Aspect: biological process
Evidence codes: IBA biological aspect of ancestor; IMP mutant phenotype

The establishment of an organism's body plan or part of an organism with respect to a single longitudinal plane. The pattern can either be symmetric, such that the halves are mirror images, or asymmetric where the pattern deviates from this symmetry.

Genes annotated directly (9):
- WDR55 (transducin family protein / WD-40 repeat family protein): acts upstream of or within, IMP PMID:22447688
- AT4G21310 (transmembrane protein, putative (DUF1218)): acts upstream of or within, IMP PMID:29139551
- PHV (Homeobox-leucine zipper family protein / lipid-binding START domain-containing protein): acts upstream of or within, IMP PMID:15598805 | involved in, IBA
- PHB (Homeobox-leucine zipper family protein / lipid-binding START domain-containing protein): acts upstream of or within, IMP PMID:15598805 | involved in, IBA
- ATHB-15 (Homeobox-leucine zipper family protein / lipid-binding START domain-containing protein): acts upstream of or within, IMP PMID:15598805 | involved in, IBA
- AT2G32280 (GPI inositol-deacylase C, putative (DUF1218)): acts upstream of or within, IMP PMID:29139551
- AT1G11500 (transmembrane protein, putative (DUF1218)): acts upstream of or within, IMP PMID:29139551
- HB-8 (homeobox-leucine zipper protein ATHB-8): involved in, IBA
- REV (Homeobox-leucine zipper family protein / lipid-binding START domain-containing protein): acts upstream of or within, IMP PMID:15598805 | involved in, IBA

Identifier: GO:0009855
Synonyms: determination of bilateral asymmetry
Parent terms: is a specification of symmetry
Child terms with annotated genes: determination of dorsal/ventral asymmetry (1)
